Organism: Homo sapiens
Source: Harmonizome dataset GO Biological Process Annotations 2015
Set type: biological process

Genes (18):
SLC34A3, ABCC2, SLC34A2, SFRP4, CA12, RNLS, GCM2, TBXAS1, CACNA1A, FASLG, NHERF1, CKB, ENPP1, SLC34A1, OTC, FGFR4, FGF23, TFAP2B

Gene set: monovalent inorganic anion homeostasis
Any process involved in the maintenance of an internal steady state of monovalent inorganic anions within an organism or cell. (Gene Ontology, GO_0055083)
Link: http://amigo.geneontology.org/amigo/term/GO:0055083
